Organism: Mus musculus
Source: miEAA, miRTarBase mature

microRNAs (3):
mmu-miR-216a-5p, mmu-miR-3065-5p, mmu-miR-30e-5p

microRNA set: Tcp11l2
